# Setdb1 (SET domain, bifurcated 1)

Organism: Mus musculus
Source: TransmiR v3, ChIP-seq

Level 1: binding at a predicted promoter (54):
- mmu-let-7j
- mmu-mir-101c
- mmu-mir-107
- mmu-mir-12201
- mmu-mir-136
- mmu-mir-151
- mmu-mir-17
- mmu-mir-1843a
- mmu-mir-187
- mmu-mir-18a
- mmu-mir-1946b
- mmu-mir-1970b
- mmu-mir-1983
- mmu-mir-19a
- mmu-mir-19b-1
- mmu-mir-204
- mmu-mir-20a
- mmu-mir-219c
- mmu-mir-297a-1
- mmu-mir-3059
- mmu-mir-3084-2
- mmu-mir-3099
- mmu-mir-32
- mmu-mir-330
- mmu-mir-331
- mmu-mir-432
- mmu-mir-434
- mmu-mir-5112
- mmu-mir-5621
- mmu-mir-5623
- mmu-mir-5627
- mmu-mir-6236
- mmu-mir-6364
- mmu-mir-6369
- mmu-mir-6546
- mmu-mir-675
- mmu-mir-682
- mmu-mir-688
- mmu-mir-690
- mmu-mir-6964
- mmu-mir-6993
- mmu-mir-7004
- mmu-mir-701
- mmu-mir-7019
- mmu-mir-7021
- mmu-mir-7065
- mmu-mir-7217
- mmu-mir-7218
- mmu-mir-7237
- mmu-mir-8090
- mmu-mir-8109
- mmu-mir-8117
- mmu-mir-9-2
- mmu-mir-92a-1

Level 2: binding at a promoter supported by high-throughput data (26):
- mmu-mir-1198
- mmu-mir-148b
- mmu-mir-186
- mmu-mir-1930
- mmu-mir-1967
- mmu-mir-219b
- mmu-mir-335
- mmu-mir-340
- mmu-mir-5619
- mmu-mir-598
- mmu-mir-6359
- mmu-mir-6371
- mmu-mir-6905
- mmu-mir-6911
- mmu-mir-6933
- mmu-mir-6962
- mmu-mir-6974
- mmu-mir-6977
- mmu-mir-6984
- mmu-mir-7039
- mmu-mir-7061
- mmu-mir-709
- mmu-mir-7675
- mmu-mir-7682
- mmu-mir-8092
- mmu-mir-8108
